# Vitamin B12 metabolism

Organism: Homo sapiens
Source: Harmonizome dataset WikiPathways Pathways 2024
Set type: pathway
Association: protein-pathway associations from curated pathways
Measurement: association by literature curation

Genes (54):
CBLIF SOD3 MAT1A CCL2 FGG HBA1 MMUT IL6 APOE F2 ABCA1 NFKB2 MTR IL1B CRP SHMT2 MMAB FGA SOD2 TCN1 NFKB1 CCL5 LRP2 APOB LDLR
SAA2 HBB SOD1 SAA4 PLAT TNF INSR CUBN CTH IFNG SCARB1 F7 CBS ALB APOA1 TCN2 FGB MPO INS SAA1 RELA SERPINE1 MTHFR MTRR LOC102724560
ICAM1 SERPINA3 PLG MCEE

Link: https://www.wikipathways.org/pathways/WP1533.html
